inosine biosynthetic process
Macaca mulatta, Gene Ontology annotations

The chemical reactions and pathways resulting in the formation of inosine, hypoxanthine riboside, a nucleoside found free but not in combination in nucleic acids except in the anticodons of some tRNAs.

Identifier: GO:0046103
Synonyms: inosine anabolism; inosine biosynthesis; inosine formation; inosine synthesis
Parent terms: is a inosine metabolic process; is a purine ribonucleoside biosynthetic process
Aspect: biological process
Evidence codes: IBA biological aspect of ancestor

Genes annotated directly (3):
- ADA (adenosine deaminase): involved in, IBA
- ADA2 (adenosine deaminase 2): involved in, IBA
- MAPDA (N6-Methyl-AMP deaminase): involved in, IBA
